Organism: Rattus norvegicus
Source: Rat Genome Database disease ontology annotations
Evidence codes: ISO sequence orthology

Genes annotated directly (1):
- Pi4kb (phosphatidylinositol 4-kinase beta): ISO from ClinVar; ISO from OMIM

Disease: autosomal dominant nonsyndromic deafness 87
An autosomal dominant nonsyndromic deafness characterized by prelingual profound sensorineural hearing loss with inner ear anomalies, including cochlear maldevelopment, absence of the osseous spiral lamina, and/or an enlarged vestibular aqueduct that has material basis in heterozygous mutation in the PI4KB gene on chromosome 1q21.
Identifier: DOID:0070606
Synonyms: Deafness, autosomal dominant 87; DFNA87; PI4KB-RELATED CONDITION
Parent terms: is a autosomal dominant nonsyndromic deafness
